# nad-dependent histone deacetylase activity (h4-k16 specific)

Organism: Homo sapiens
Source: Harmonizome dataset GO Molecular Function Annotations
Set type: molecular function
Association: gene-molecular function associations from curated gene annotations
Measurement: association by literature curation

Catalysis of the reaction: histone H4 N6-acetyl-L-lysine (position 16) + H2O = histone H4 L-lysine (position 16) + acetate. This reaction requires the presence of NAD, and represents the removal of an acetyl group from lysine at position 16 of the histone H4 protein. (Gene Ontology, GO_0046970)

Genes (12):
HDAC1, HDAC10, HDAC11, HDAC2, HDAC3, HDAC4, HDAC5, HDAC6, HDAC7, HDAC8, HDAC9, SIRT2

Link: http://amigo.geneontology.org/amigo/term/GO:0046970
